Organism: Homo sapiens
Source: Harmonizome dataset HMDB Metabolites of Enzymes
Set type: metabolite
Association: protein-metabolite associations by manual literature curation
Measurement: association by literature curation

Genes (80):
ACAP1, ASAP1, ATP10A, ATP10B, ATP10D, ATP11A, ATP11B, ATP11C, ATP8A1, ATP8A2, ATP8B1, ATP8B2, ATP8B3, ATP8B4, ATP9A, CAVIN2, INPP5D, INPPL1, PIGA, PIGB, PIGC, PIGF, PIGG, PIGH, PIGL,
PIGM, PIGN, PIGO, PIGQ, PIGS, PIGT, PIGU, PIGV, PIGW, PIGX, PIGY, PIGZ, PIK3C3, PIK3CA, PIK3CB, PIK3CD, PIK3CG, PIP4P1, PIP4P2, PISD, PITPNA, PITPNB, PITPNC1, PITPNM1, PITPNM2,
PITPNM3, PLA1A, PLCB1, PLCB2, PLCB3, PLCB4, PLCD1, PLCD3, PLCD4, PLCE1, PLCG1, PLCG2, PLCH1, PLCH2, PLCXD1, PLCXD2, PLCXD3, PLCZ1, PLEKHA8, PLSCR1, PLSCR2, PLSCR3, PLSCR4, PLSCR5, PLTP,
PREX1, PTDSS1, PTDSS2, PTEN, TPTE2

Gene list: PIP2(16:0/22:2(13Z,16Z))
Link: http://www.hmdb.ca/metabolites/HMDB10045
